Fanconi syndrome
Homo sapiens, Alliance of Genome Resources disease annotations

A renal tubular transport disease of the proximal renal tubes characterized by glucosuria, phosphaturia, generalized aminoaciduria and HCO3 wasting.

Identifier: DOID:1062
Synonyms: adult Fanconi anemia; adult Fanconi syndrome; congenital Fanconi syndrome; De Toni-Debre-Fanconi Syndrome; deToni Fanconi syndrome; Fanconi-de-Toni syndrome
Parent terms: is a syndrome; is a renal tubular transport disease
Child terms with annotated genes: Fanconi renotubular syndrome 1 (1); Fanconi renotubular syndrome 2 (1); Fanconi renotubular syndrome 3 (1); Fanconi renotubular syndrome 4 (1); Fanconi renotubular syndrome 5 (1)
Evidence codes: IAGP association of genotype and phenotype; IEA electronic annotation

Associated genes (6):
- CTNS (cystinosin, lysosomal cystine transporter): implicated via orthology, IEA based on Ctns (Rno)
- HNF4A (hepatocyte nuclear factor 4 alpha): implicated via orthology, IEA based on Hnf4 (Dme), Hnf4a (Mmu)
- HNF4G (hepatocyte nuclear factor 4 gamma): implicated via orthology, IEA based on Hnf4 (Dme)
- LRP2 (LDL receptor related protein 2): implicated via orthology, IEA based on Lrp2 (Mmu)
- SLC34A1 (solute carrier family 34 member 1): implicated, IAGP PMID:20335586
- WHAMM (WASP homolog associated with actin, golgi membranes and microtubules): implicated via orthology, IEA based on Whamm (Mmu)

Further genes annotated to more specific terms (3):
EHHADH NDUFAF6 GATM
